Organism: Mus musculus
Source: MSigDB 2026.2.Mm, Reactome pathways

Members (32):
Serpina6, Ugt1a5, Cyp3a44, Cyp3a59, Ugt2b37, Ugt2b35, Akr1c21, Akr1c14, Akr1c19, Akr1c6, Ugt1a2, Cyp3a11, Cyp3a41b, Abcb1a, Ugt2b34, Hsd11b2, Cyp3a13, Cyp3a25, Akr1c20, Cyp3a16, Hsd11b1, Akr1c18, Akr1cl, Cyp3a41a, Cyp3a57,
Alb, Ugt2b36, Akr1c12, Akr1c13, Ugt2b1, Ugt2b38, Ugt2b5

Gene set: REACTOME_PREDNISONE_ADME
Prednisone ADME
Exact source: R-MMU-9757110
